GO term: microtubule motor activity
Species: Aspergillus nidulans FGSC A4
Database: Gene Ontology annotations
Description: A motor activity that generates movement along a microtubule, driven by ATP hydrolysis.
Identifier: GO:0003777
Synonyms: ATP-dependent microtubule motor activity
Parent terms: is a cytoskeletal motor activity; is a polypeptide conformation or assembly isomerase activity; is a ATP-dependent activity
Child terms with annotated genes: minus-end-directed microtubule motor activity (2); plus-end-directed microtubule motor activity (6)
Aspect: molecular function
Evidence codes: IBA biological aspect of ancestor; IDA direct assay; IEA electronic annotation; ISM sequence model

Genes annotated directly (5):
- bimC: enables, IDA PMID:14530265; IEA
- ANIA_05343 (protein kinA): enables, IEA
- ANIA_03970 (kinesin family protein): enables, IEA
- kipB (kinesin family protein kipB): enables, IEA
- uncA (kinesin-3 motor protein uncA): enables, IBA; IEA; ISM PMID:19037104

Genes annotated directly: enables, IBA; IEA (6):
klpA, ANIA_03124, ANIA_06875, kipA, uncB, ANIA_03721

Further genes annotated to more specific terms (2):
- nudA (dynein heavy chain)
- nudG (dynein light chain nudG)
